Organism: Mus musculus
Source: Gene Ontology annotations
Aspect: molecular function
Evidence codes: ISO sequence orthology; ISS sequence or structural similarity

Genes annotated directly (1):
- Fcmr: enables, ISS; ISO

GO term: high-affinity IgM receptor activity
Combining with high affinity with an immunoglobulin of an IgM isotype via the Fc region, and transmitting the signal from one side of the membrane to the other to initiate a change in cell activity.
Identifier: GO:0002172
Synonyms: high affinity IgM receptor activity
Parent terms: is a IgM receptor activity
